JAM2 (Homo sapiens): relations recorded in curated interaction databases

JAM2 interacts with CSNK1A1L (IntAct/BioGRID) [PMID 21988832]; DDX39A (BioGRID) [PMID 32393512]; F2RL2 (HPRD) [PMID 12953056]; GPR20 (IntAct/BioGRID) [PMID 21988832]; ITGA4 (HPRD) [PMID 12070135]; ITGB1 (HPRD) [PMID 12070135]; JAM3 (IntAct/BioGRID/HPRD) [PMID 11823489, 21982860]; NME3 (IntAct/BioGRID) [PMID 21988832]; PARD3 (IntAct/BioGRID) [PMID 12953056, 17057644]; PICK1 (BioGRID) [PMID 33961781]; PKHD1 (BioGRID) [PMID 12953056]; SOX8 (IntAct/BioGRID) [PMID 21988832]; TDP2 (IntAct/BioGRID) [PMID 21988832]; TJP1 (BioGRID/HPRD) [PMID 12953056]; YBX1 (IntAct/BioGRID) [PMID 21988832].
JAM2 is in a complex with ITGA4 (CORUM) [PMID 12070135]; ITGB1 (CORUM) [PMID 12070135].